Organism: Homo sapiens
Source: miEAA, NPInter mature

microRNAs (20):
hsa-miR-498-5p, hsa-miR-587, hsa-miR-4275, hsa-miR-665, hsa-miR-548c-3p, hsa-miR-22-3p, hsa-miR-218-1-3p, hsa-miR-1264, hsa-miR-3156-5p, hsa-miR-488-3p, hsa-miR-493-3p, hsa-miR-2115-3p, hsa-miR-545-3p, hsa-miR-4267, hsa-miR-338-3p, hsa-miR-3180-3p, hsa-miR-551b-3p, hsa-miR-141-3p, hsa-miR-1200, hsa-miR-671-3p

microRNA set: CDR1
